# Nuclear receptor subfamily 0 (ligand-independent) transcription factors (NR0)

Organism: Drosophila melanogaster
Source: FlyBase gene groups

Members (3):
- eg (eagle)
- kni (knirps)
- knrl (knirps-like)

Identifier: FBgg0000375
Parent terms: subgroup of C4 zinc finger transcription factors (ZNC4)
